# congenital disorder of glycosylation

Organism: Mus musculus
Source: Rat Genome Database disease ontology annotations
Evidence codes: IAGP association of genotype and phenotype; ISO sequence orthology

A carbohydrate metabolic disorder that involves deficient or defective glycosylation of a variety of tissue proteins and/or lipids.

Genes annotated directly (17):
- Alg1 (ALG1 chitobiosyldiphosphodolichol beta-mannosyltransferase): ISO from ClinVar PMID:14709599
- Alg13 (asparagine-linked glycosylation 13): ISO from ClinVar PMID:25741868
- Alg3 (ALG3 alpha-1,3- mannosyltransferase): ISO from ClinVar PMID:25741868
- B4galt1 (UDP-Gal:betaGlcNAc beta 1,4- galactosyltransferase, polypeptide 1): ISO PMID:11901181 | susceptibility, ISO PMID:11901181
- Dpagt1 (dolichyl-phosphate N-acetylglucosaminephosphotransferase 1): ISO from ClinVar PMID:12872255
- Edem3 (ER degradation enhancer, mannosidase alpha-like 3): ISO from ClinVar PMID:25741868
- Man2b2 (mannosidase 2, alpha B2): ISO from ClinVar PMID:31775018
- Mpdu1 (mannose-P-dolichol utilization defect 1): ISO from ClinVar
- Nus1 (NUS1 dehydrodolichyl diphosphate synthase subunit): ISO from ClinVar PMID:25066056
- Ogt (O-linked N-acetylglucosamine (GlcNAc) transferase (UDP-N-acetylglucosamine:polypeptide-N-acetylglucosaminyl transferase)): IAGP from MouseDO
- Pgm1 (phosphoglucomutase 1): ISO from ClinVar PMID:25741868
- Pmm2 (phosphomannomutase 2): ISO PMID:10066032; ISO from ClinVar PMID:10386614; ISO PMID:11058896
- Rpn2 (ribophorin II): ISO from ClinVar PMID:25741868
- Slc35a2 (solute carrier family 35 (UDP-galactose transporter), member A2): ISO from ClinVar PMID:25741868
- Srd5a3 (steroid 5 alpha-reductase 3): ISO from ClinVar PMID:17576681
- Ssr3 (signal sequence receptor, gamma): ISO from ClinVar
- Tusc3 (tumor suppressor candidate 3): ISO from ClinVar PMID:25741868

Further genes annotated to more specific terms (61):
Alg11, Alg12, Alg2, Alg6, Alg8, Alg9, Ap4e1, Atp6ap1, Atp6ap2, Atp6v0a2, Cacna1d, Cad, Caml, Cep290, Cog1, Cog2, Cog3, Cog4, Cog5, Cog6, Cog7, Cog8, Ddost, Dhrsx, Dicer1,
Dolk, Dph1, Dpm1, Dpm2, Dpm3, Dus4l, Elac2, Ext2, Fcsk, Fut8, Galnt2, Get4, Gmppa, Igf1, Igf2, Igfals, Igfbp3, Magt1, Mgat2, Mogs, Mpi, Rft1, Scaf4, Slc35a1, Slc35c1,
Slc37a4, Slc39a8, Ssr4, Ssxb5, Stt3a, Stt3b, Stx5a, Tmem165, Uggt1, Vma12, Vma22

Identifier: DOID:5212
Synonyms: carbohydrate-deficient glycoprotein syndrome; carbohydrate-deficient glycoprotein syndromes; congenital disorders of glycosylation
Parent terms: is a physical disorder; is a carbohydrate metabolic disorder
Child terms with annotated genes: congenital disorder of glycosylation type I (40); congenital disorder of glycosylation type II (33); developmental and epileptic encephalopathy 50 (1); alacrima, achalasia, and impaired intellectual development syndrome (1); Congenital Disorder of Glycosylation with Defective Fucosylation (2); Gillessen-Kaesbach-Nishimura Dysplasia (1); SEIZURES, SCOLIOSIS, AND MACROCEPHALY SYNDROME (1)
